Organism: Homo sapiens
Source: GenCC gene-disease validity submissions

Genes (1):
- NLGN1 (neuroligin 1): moderate (autosomal dominant, Ambry Genetics); limited (unknown, Labcorp Genetics (formerly Invitae)) PMID:23375656 PMID:25621899

Disease: autism, susceptibility to, 20
Identifier: MONDO:0030004
